# cone-rod dystrophy 24

Organism: Xenopus laevis
Source: Alliance of Genome Resources disease annotations
Evidence codes: IEA electronic annotation

A cone-rod dystrophy that is characterized by night blindness, defective color vision, and reduced visual acuity and that has material basis in heterozygous mutation in the UNC119 gene on chromosome 17q11.

Associated genes (1):
- unc119.L (unc-119 lipid binding chaperone L homeolog): implicated via orthology, IEA based on UNC119 (Hsa)

Identifier: DOID:0081449
Synonyms: CORD24
Parent terms: is a cone-rod dystrophy; is a autosomal dominant disease
